pentose metabolic process
Saccharomyces cerevisiae S288C, Gene Ontology annotations

The chemical reactions and pathways involving a pentose, any monosaccharide with a chain of five carbon atoms in the molecule.

Identifier: GO:0019321
Synonyms: pentose metabolism
Parent terms: is a monosaccharide metabolic process
Child terms with annotated genes: xylulose metabolic process (2); D-ribose metabolic process (2); pentose biosynthetic process (1); pentose catabolic process (6); arabinose metabolic process (4); D-xylose metabolic process (6)
Aspect: biological process
Evidence codes: IBA biological aspect of ancestor; IDA direct assay; IMP mutant phenotype

Genes annotated directly (2):
- MPA43 (Mpa43p): involved in, IBA
- YDR109C (putative phosphotransferase): involved in, IDA (has input D-ribulose) PMID:27909055; IMP (has input D-ribulose) PMID:27909055; IBA

Further genes annotated to more specific terms (8):
- YPR1 (trifunctional aldehyde reductase/carbonyl reductase (NADPH)/glucose 1-dehydrogenase (NADP(+)) YPR1)
- GRE3 (trifunctional aldehyde reductase/xylose reductase/glucose 1-dehydrogenase (NADP(+)))
- XYL2 (D-xylulose reductase XYL2)
- RKI1 (ribose-5-phosphate isomerase RKI1)
- RBK1 (putative ribokinase)
- XKS1 (xylulokinase)
- GCY1 (glycerol 2-dehydrogenase (NADP(+)) GCY1)
- YJR096W (aldo-keto reductase superfamily protein)
